Organism: Homo sapiens
Source: Enrichr library Rummagene kinases
Set type: gene sets mined from supplementary tables of open-access papers
Resource: https://rummagene.com/

Genes (50):
ACACB, APBA3, ASPA, BICDL1, CACNG1, CALML5, CCDC120, CCDC121, CCND3, CERS1, CNR1, CUL2, DTL, EDDM3A, EDDM3B, EDN2, EFCC1, ENPP6, HOXA9, HOXC12, HR, KAT7, LDLRAP1, LEMD2, LIMD1,
LRRD1, LTBP2, MCCC2, METTL6, MORN5, NFAM1, NKAIN1, NMD3, NOD1, PIPOX, PTOV1, RAET1E, RAET1G, RAET1L, RC3H1, RSL1D1, SLAMF8, SLC22A23, SLC35C1, TEAD3, TMEM86B, TNFSF8, TTC38, UBL7, WDR1

Gene list: PMC7825356-8844261.f3.docx-11-TP53RK TP53RK
Study: PMC7825356
